SLC34A3 (Homo sapiens): relations recorded in MSigDB transcription factor motif sets

SLC34A3 has its expression controlled by E4F1; FOXD1; FOXF2; FOXJ2; GATA1; LEF1; MAF; MAZ; PPARA; ZEB1.